Organism: Homo sapiens
Source: Rat Genome Database disease ontology annotations
Evidence codes: IAGP association of genotype and phenotype

Genes annotated directly (1):
- SLC9A1 (solute carrier family 9 member A1): IAGP from ClinVar; IAGP from OMIM; IAGP from ClinVar PMID:25741868; 1 more

Disease: autosomal recessive spinocerebellar ataxia 19
An autosomal recessive cerebellar ataxia that is characterized by postnatal onset of severe progressive sensorineural hearing loss and progressive cerebellar ataxia and that has material basis in homozygous mutation in the SLC9A1 gene on chromosome 1p36.
Identifier: DOID:0080065
Synonyms: Lichtenstein-Knorr syndrome; LIKNS; SCAR19
Parent terms: is a autosomal recessive cerebellar ataxia; is a sensorineural hearing loss; is a primary cerebellar degeneration
